Organism: Mus musculus
Source: UniBind robust binding sites (part 3 of 9)
Method: ChIP-seq peaks with a well-placed motif match, within 1000 bases of a transcription start site; from most of the collection's experiments

Genes with a site, most supported first, continued:
Popdc2, Timmdc1, Ccdc191, Qtrt2, Naa50, Usf3, Rwdd2b, Usp16, Krtap26-1, Tiam1, Sod1, Get1, Zdhhc14, Zfp54, Zfp229, ENSMUSG00000098164, Zfp945, Tnfrsf12a, Srrm2, Abca17, Mlst8, Noxo1, Gfer, Ift140, Cerox1,
Smim29, ENSMUSG00000116884, Gm49874, Stk38, Srsf3, Mtch1, ENSMUSG00000118157, Brd4, Pglyrp2, Cyp4f17, Daxx, BC051226, C4a, Gm25744, 1110038B12Rik, Hspa1b, Ddah2, Prrc2a, H2-Q7, ENSMUSG00000087443, ENSMUSG00000118642, ENSMUSG00000117011, Slc25a27, Cyp39a1, AI661453,
Tfeb, Foxp4, Lonp1, Ranbp3, Ndufa11, Vmac, Trip10, Fer, Rab12, Mir1195, Gm31645, Cox7a2l, Kcng3, Abcg8, Abcg5, Gm49993, Gm49992, Gm50065, Arhgap12, Kif5b, ENSMUSG00000117519, Rab18, Gprasp3, Gm53018, Zfp24,
Pik3c3, Iws1, Brd8, Kif20a, Paip2, Gm50163, Sting1, Gm50199, Lars1, Rbm27, Gm4013, ENSMUSG00000093158, Sema6a, Gramd2b, Gm18087, ENSMUSG00000086607, 2210409D07Rik, Slc26a2, ENSMUSG00000118045, Poli, Smad2, Ctdp1, Gm37216, Zfp407, Cndp2,
Aldh3b1, Aip, Rbm4b, Rbm4, Rbm14, Gm21992, Ctsf, Zdhhc24, Slc29a2, Efemp2, Slc25a45, Sf1, Stip1, Ints5, Prpf19, Patl1, Glyat, Nmrk1, Tmc1, Cstf2t, Sgms1os1, Mir107, Gm25611, ENSMUSG00000117990, Cyp2c72-ps,
Frat1, Avpi1, Slf2, Sema4g, Pitx3, Cuedc2, Gsto1, Gsto2, 4833407H14Rik, ENSMUSG00000117827, Gm31912, Nmt2, Olah, Prpf18, Sec61a2, Upf2, Echdc3, Dnajc1, Otud1, Gm13346, Il1rn, Ehmt1, Nsmf, ENSMUSG00000092845, Entpd8,
Agpat2, ENSMUSG00000084143, Abl1, Zbtb43, Strbp, Nek6, Ppp6c, Gm13481, Marchf7, ENSMUSG00000086881, Nostrin, Bbs5, Cdca7, Sestd1, Zc3h15, Calcrl, Btbd18, Slc39a13, Nr1h3, Slc35c1, Iftap, Elp4, Immp1l, Dnajc24, ENSMUSG00000082512,
Tmem87a, Ganc, Stard9, AV039307, Ttbk2, Serf2, Bloc1s6, Bloc1s6os, Mall, Mtln, Mertk, Polr1b, Ptpra, Mavs, Smox, Pcna, ENSMUSG00000087377, Gpcpd1, Mcm8, Trmt6, Plcb1, Plcb4, Gm11763, Crnkl1, Thbd,
Cd93, Zfp1001, Entpd6, Slc52a3, Rbck1, Trib3, H13, Pxmp4, Zfp341, ENSMUSG00000097602, Trp53inp2, Cep250, Ergic3, Dsn1, Mir7685, Sack1d, Mybl2, Pcif1, Stau1, Gm11476, Mocs3, Dpm1, ENSMUSG00000093752, Rbm38, Ythdf1,
Fndc11, Prpf6, Polr3k, E2f5, Gm30667, Mtfr1, Nceh1, Mfn1, Gm37459, Plk4, Pgrmc2, Elf2, Nhlrc3, Proser1, Gm43098, ENSMUSG00000036381, P2ry1, Dhx36, Ssr3, Rarres1, Gm18717, Rapgef2, Ppid, Gatb, ENSMUSG00000085527,
Arhgef2, Ash1l, Dap3, Efna1, Flad1, Snx27, Selenbp1, Zfp687, Setdb1, Ensa, Vps45, H2ac20, ENSMUSG00000087610, Gm42957, Hsd3b8, Gm9678, ENSMUSG00000104685, Gm42677, Trim33, Rsbn1, Gm43070, Gm12500, Gpsm2, Vav3, Gm42664,
Gm42777, Camk2d, Elovl6, Gm35986, Cfi, Cyp2u1, ENSMUSG00000097761, Tet2, Gm42567, Rap1gds1, Odf2l, Znhit6, Gng5, ENSMUSG00000048652, Cth, Plag1, ENSMUSG00000085558, Gm11822, ENSMUSG00000086071, Coq3, ENSMUSG00000087049, Akirin2, Ubap2, Tln1, Creb3,
Clta, Trmo, Tbc1d2, Ctnnal1, Lpar1, Alad, Rraga, Mllt3, Gm12631, Gm12681, C8b, Gpx7, Stil, Nsun4, ENSMUSG00000028700, Tesk2, Mutyh, Toe1, Gm12863, Ctps1, Ago3, Psmb2, Yars1, S100pbp, Snrnp40,
Nudc, Extl1, Stmn1, ENSMUSG00000092812, Tmem50a, Nipal3, Ifnlr1, Id3, Hnrnpr, Usp48, Mir6399, Pink1, ENSMUSG00000098364, Klhdc7a, Mir2139, Zfp933, Rpsa-ps12, Gm13091, Aurkaip1, Gm16008, Gm43017, Steap2, Sema3c, Ptpn12, Gm42509,
Abcb8, Fastk, Xrcc2, Cad, Eif2b4, Snx17, Gckr, Fosl2, Fam53a, ENSMUSG00000097271, Fgfr3, Nicol1, Slc75a1, Htt, Rab28, Bod1l, Gm42966, ENSMUSG00000106808, Pgm2, Gm3716, Yipf7, Nipal1, Fryl, Usp46, ENSMUSG00000072852,
Rest, Albfm1, Btc, G3bp2, Art3, Cnot6l, Anxa3, Gpat3, Gbp9, Ccdc18, Dr1, Grk3, Ssh1, Alkbh2, Dynll1, ENSMUSG00000086368, Atxn2, Anapc7, Tmem120b, Gm43413, AI480526, Setd1b, Gm37939, Gtf2h3, Eif2b1,
Mrps17, Gm6598, Gm42884, Cldn3, Pom121, Hspb1, Orai2, Pop7, 9130604C24Rik, Fbxo24, Spacdr, Gm43495, Pilrb2, ENSMUSG00000089783, Gm43645, Ap5z1, Zfp655, Cyp3a25, Medag, Brca2, Pon2, Umad1, St7, Pot1a, Tnpo3,
Klhdc10, Ubn2, Arhgef5, Gm44731, Gpnmb, ENSMUSG00000085412, Hoxa3, Gm28308, ENSMUSG00000108260, Herc3, Kdm3a, Retsat, Elmod3, Pcgf1, Mthfd2, Gm43890, Bola3, Spr, Sfxn5, Smyd5, Timcc, Tia1, Gm5577, ENSMUSG00000097730, Slc6a6,
Lrig1, Gm44045, Creld1, Gm43912, Slc6a12, Mug7-ps, Mfap5, Mlf2, Ltbr, Gm43635, Tulp3, Gm26770, Foxm1, Clec1b, Klra2, 4933406J09Rik, 2810454H06Rik, Lockd, BC049715, ENSMUSG00000107839, ENSMUSG00000085658, Rps9, Hspbp1, Zfp628, U2af2,
Zfp667, Zfp28, Nop53, Napa, Dhx34, Irf2bp1, Sympk, Fbxo46, Opa3, Ppp1r13l, Mark4, Apoc4, Zfp94, Gm53033, Rps19, Gsk3a, 4732471J01Rik, Ccdc97, Sptbn4, Zfp60, Zfp59, Zfp780b, Rps16, Zfp74, Alkbh6,
E130208F15Rik, Nfkbid, Prodh2, Hspb6, Fxyd5, Gpi1, Zfp715, ENSMUSG00000108783, Klk1b26, ENSMUSG00000074141, Med25, Scaf1, Trpm4, Ftl1, Nomo1, Saal1, Csrp3, Gm2788, Nsmce3, 1700011C11Rik, Gm44974, Fes, Wdr73, Gm44899, Pde8a,
Gm39043, Abhd17c, Tmem135, Gm44996, Gm45222, Alg8, Gm44507, Snord15a, Lipt2, Fchsd2, Clpb, Nup98, Rpl27a, Akip1, ENSMUSG00000073867, Gm21123, Zbed5-ps, ENSMUSG00000085945, Nucb2, Xylt1, Gm45155, Pdzd9, ENSMUSG00000108935, Ndufab1, Nfatc2ip,
Cd2bp2, Zfp764, Fbxl19, Fank1, Dock1, Urah, Ifitm3, Ifitm6, Rassf7, Mrgpre, Slc10a2, ENSMUSG00000109291, Irs2, Plat, ENSMUSG00000110127, Thap1, Tti2, Rbpms, Saraf, Fgf20, Mir7666, Sap30, Nat2, Zfp781a, Gm10033,
Atp13a1, Rpl18a, Myo9b, Haus8, Rab8a, Gm16091, Smarca5, Gab1, Scoc, Tecr, Dnajb1, ENSMUSG00000087685, Dnaja2, Adcy7, Gm45643, Rpgrip1l, Fto, Gm45427, Gm31036, Cfap20, ENSMUSG00000110661, Ca7, Tsnaxip1, Ranbp10, Cenpt,
Zfp90, Pdf, ENSMUSG00000102271, Wdr59, Mon1b, Nudt7, Gcsh, Taf1c, Meak7, Cotl1, Gins2, ENSMUSG00000097773, Ca5a, Gm45781, 6030466F02Rik, Pgbd5, Capn9, Cwf19l2, Msantd4, Casp4, Gm47334, Slc36a4, Spc24, Gm48478, Gm16164,
Eepd1, Vps26b, Ncapd3, Fli1, Or8g21, ENSMUSG00000087047, Pou2f3, Thy1, Pafah1b2, Zpr1, Gm31816, Zbtb16, Usp28, Zw10, ENSMUSG00000105991, 2310030G06Rik, Npat, Ireb2, Fbxo22, Csk, Parp6, Pkm, Kif23, Fem1b, ENSMUSG00000094201,
2300009A05Rik, Gm16759, Plekho2, Gm37879, 4930509E16Rik, Ccpg1, Pierce2, Pigb, Pigbos1, Lysmd2, Lrrc1, ENSMUSG00000099094, Gm36927, ENSMUSG00000101452, Mras, Msl2, Cep63, Anapc13, Cish, Hyal1, Uba7, Lamb2, Wdr6, Nckipsd, Elp6,
Bcl2a1c, Gm31410, Gm33460, Acaa1a, Rpsa, Gm47097, Cdcp1, Lztfl1, Wdr44, Rap2c, Mmgt1, Mir2137, Mir7091, Gm14762, ENSMUSG00000085314, Gm14902, Med12, Gm14860, ENSMUSG00000081004, Cenpi, Prps1, Gm22023, Gpm6b, Hccs, Gm15246,
Mrpl15, Lypla1, Gm37988, Snhg6, Arfgef1, Ly96, Mir30a, Spata31e2, Imp4, Vma22, Neurl3, Gm42417, Actr1b, Slc67a2, Wdr75, Myo1b, Gls, Hibch, Ormdl1, Pms1, Gm28778, ENSMUSG00000061863, ENSMUSG00000103215, Creb1, ENSMUSG00000093956,
Pnkd, Ctdsp1, Chpf, Tmem198, Cul3, Rhbdd1, Psmd1, Ptma, Usp40, Ugt1a8, Lrrfip1, Ankmy1, Sned1, Pask, Ppp1r7, Gm53038, Gm37779, Gm37174, Ubxn4, Ikbke, Srgap2, Mdm4, Gm29257, Gm28040, Golt1a,
Kiss1, Tmem183a, ENSMUSG00000101955, Gm37677, Nek7, Gm29170, Rgs2, Rgs1, Pla2g4a, Ptgs2, Ptgs2os, Rgl1, Arpc5, Teddm2, Mir8114, Ier5, Axdnd1, Gm36975, Gm22489, Tada1, Gm10522, Cfap126, Dedd, Slamf6, Tagln2,
Mndal, Desi2, Lin9, H3f3aos, Eprs1, ENSMUSG00000097261, Gm37272, Kctd3, Ints7, Dtl, G0s2, ENSMUSG00000112146, Shprh, ENSMUSG00000097007, B230208H11Rik, Gm40604, ENSMUSG00000110938, Mtfr2, E030030I06Rik, Gm15271, Ptprk, Hdac2, Slc60a2b, ENSMUSG00000097890, Slc60a2a,
Ddo, Foxo3, Mtres1, Cd24a, Crybg1, ENSMUSG00000075162, Prep, ENSMUSG00000112212, Pald1, Ppa1, Tspan15, Ddx21, Gm47257, Mypn, Gm32255, Ado, ENSMUSG00000111941, ENSMUSG00000052426, Specc1l, Gstt3, Gm20441, Zfp280b, Pcbp3, Col18a1, Gatd3a,
Madcam1, Arid3a, Fam174c, Sf3a2, Plekhj1, Zbtb7a, Tektip1, Nfic, Tdg, Nopchap1, Gm37908, Nuak1, Gm47962, Pwp1, ENSMUSG00000054027, Pah, Chpt1, Actr6, Gm32468, 4933408J17Rik, Vezt, ENSMUSG00000111923, ENSMUSG00000090665, Gm18409, Pawr,
Phlda1, Gm20758, Gm48903, Lemd3, Gm10741, Gm48435, Gm48591, ENSMUSG00000112539, Mir8104, A730063M14Rik, Dtx3, Arhgap9, R3hdm2, Gm23819, Mip, Stat2, Coq10a, ENSMUSG00000088393, Rpl41, Mir6917, Dnajc14, Ormdl2, Sarnp, Cd63, Selenom,
Gal3st1, Ccdc117, Ube2d-ps, Nudcd3, A730071L15Rik, Ikzf1, Egfr, Peli1, Gm23582, Sanbr, Cfap36, Fbxw11, Rpsa-ps4, Lcp2, Rnf145, Med7, Havcr2, Maml1, Trappc2b, Shroom1, Gm74490, Septin8, Cdc42se2, Gm2a, Larp1,
Irgm2, Mrpl55, 2610507I01Rik, Arf1, Atpaf2, Mief2, Natd1, Usp22, Aldh3a1, Mapk7, Zswim7, Ttc19, Snord49b, Snord49a, 2410006H16Rik, Pmp22, Usp43, ENSMUSG00000055134, Pik3r6, Slc25a35, Gm12306, Mpdu1, Phf23, Camta2, C1qbp,
Dhx33, Zzef1, Cyb5d2, Srr, Smg6, ENSMUSG00000080701, Nek8, Aldoc, Wfdc21, Dhrs11, 4930502E09Rik, Usp32, Appbp2os, Bcas3, Bcas3os1, Bcas3os2, Dhx40, Supt4a, Dynll2, ENSMUSG00000018378, Nme1-nme2, Kat7, Gm11520, Phb1, Cbx1,
Nfe2l1, Sp2, Mrpl10, Lrrc46, Gm11574, Gm11594, Lasp1, Med1, Cdk12, Erbb2, Mien1, Gm12359, Casc3, Krt23, Cnp, Plekhh3, Coa3, Gm11618, Atxn7l3, Gpatch8, ENSMUSG00000082706, Strada, Psmd12, Gm11683, Map2k6,
Kcnj16, Cog1, Nup85, Slc25a19, Grb2, Llgl2, Myo15b, Recql5, Sap30bp, Galk1, Fbf1, Srp68, Snhg16, Sec14l1, Cbx2, Eif4a3, Card14, Tspan10, Oxld1, Ccdc137, Mrpl12, Mcrip1, Alyref, Anapc11, Matn3,
Nbas, Gm48291, Slc66a3, Gm4419, ENSMUSG00000113745, Adi1, Hbp1, Prkar2b, 4933406C10Rik, Ahr, Gm48236, Strn3, Baz1a, Gm20403, ENSMUSG00000113137, Prorp, ENSMUSG00000092949, Pole2, Gm47545, ENSMUSG00000099250, ENSMUSG00000105145, ENSMUSG00000105398, L2hgdh, Dmac2l, ENSMUSG00000113898,
Sav1, Gm8075, ENSMUSG00000112784, Churc1, Gphn, Gm48226, Rad51b, Zfyve26, ENSMUSG00000097729, Actn1, Cox16, Gm47681, Ptgr2, Tgfb3, Gm48008, Ift43, Ahsa1, Vipas39, ENSMUSG00000106561, ENSMUSG00000086689, Ptpn21, Zc3h14, Calm1, Gm47166, Gm28577,
ENSMUSG00000088789, Glrx5, Papola, Wdr20, Rcor1, Eif5, Trmt61a, Gm15995, Inf2, Akt1, Pacs2, Crip1, Tedc1, ENSMUSG00000113543, Larp4b, Ero1b, Psma2, Mrpl32, Pou6f2, Vps41, Elmo1, ENSMUSG00000082396, Zfp184, Gm11280, Zfp322a,
Acot13, Tdp2, Serpinb9, Gm47150, Eci3, Gm40910, Gm47217, Gm46411, Hivep1, Sirt5, Gm34084, ENSMUSG00000114681, Zfp169, ENSMUSG00000053181, Ippk, Spin1, Cks2, Syk, ENSMUSG00000113329, Rab24, Dok3, B230219D22Rik, Kif27, Qng1, ENSMUSG00000114234,
Spata31d1e, Gm46419, Ercc6l2, Zfp455, Zfp457, Tent4a, Ndufs6, Clptm1l, Tert, Cep72, Exoc3, Lrrc14b, Gm47469, Rhobtb3, Arb2a, Lysmd3, ENSMUSG00000114372, Mef2c, Acot12, 4833422C13Rik, Zfyve16, Serinc5, Homer1, Lhfpl2, Scamp1,
F2rl1, ENSMUSG00000113631, Ankra2, Utp15, ENSMUSG00000092116, Srek1, ENSMUSG00000042590, AI197445, Zswim6, Smim15, ENSMUSG00000114307, Gm38397, Plpp1, Anxa7, Ppif, Tkt, Nt5dc2, Gm17173, Gmfb, Wdhd1, Socs4, Gm49150, Lgals3, 4930447J18Rik, Pip4p1,
Lrp10, Emc9, Mdp1, Arl11, Gata4, Kif13b, Gm48449, 9930012K11Rik, Xpo7, Gm16549, Rcbtb2, Dnajc15, Dgkh, ENSMUSG00000114980, Gpr180, Gm49033, Mir6391, Gm49095, Fyb1, Rictor, Osmr, Ugt3a2, Zfr, Drosha, 6030458C11Rik,
ENSMUSG00000115641, Gm49091, Matn2, Ncald, 2310043O21Rik, ENSMUSG00000097232, Ndufb9, Tatdn1, ENSMUSG00000097493, Gm49422, Ptk2, Gm49066, Dennd3, Scrib, Hsf1, Bop1, Myh9, Ift27, Gm49694, ENSMUSG00000097085, Lgals1, Gcat, Eif3l, Pla2g6, Kdelr3,
Apobec3, Gm23220, ENSMUSG00000103520, Phf21b, Trabd, 1810021B22Rik, Hdac10, Sco2, Chkb, ENSMUSG00000079242, Gm44502, Rnd1, Lmbr1l, Nckap5l, Asic1, Gm25897, Gm49494, ENSMUSG00000077443, Dazap2, ENSMUSG00000097093, Atg101, Slc61a1, Pfdn5, Hnrnpa1, Smim22,
Bfar, Pphln1-ps1, Prkdc, Mcm4, Yars2, Gm9974, P2rx6, Lrrc74b, Gm20518, Dgcr6, Trmt2a, Ap2m1, Alg3, Eef1akmt4, Eef1ece2, Polr2h, Igf2bp2, Hrg, Gm15703, Wdr53, Fbxo45, Rnf168, Dynlt2b, Kalrn, Ccdc14,
Sec22a, Golgb1, Gm49599, Adprh, ENSMUSG00000097576, ENSMUSG00000093134, Gramd1c, Atp6v1a, Spice1, Slc35a5, Senp7, Cpox, Cldnd1, Riox2, Gabpa, Gm49727, Gm49625, Son, Bace2, Tfb1m, 1700102H20Rik, Arid1b, Pde10a, Map3k4, 4732491K20Rik,
Igf2r, Mrpl18, Tcp1, Acat3, Acat2, Afdn, Wdr27, 1600012H06Rik, Zfp960, Gm5165, Paqr4, ENSMUSG00000117488, Kctd5, Tsc2, Nthl1, Uqcc4, Chtf18, Rpusd1, Stub1, Rhot2, Rab40c, Neurl1b, Gm50274, Kifc5b, Hmga1,
Gm49774, Taf11, ENSMUSG00000117007, Ccdc167, ENSMUSG00000117434, Gm26549, Zfp101, Hnrnpm, Marchf2, Rgl2, Rxrb, Gm50336, Ppt2, Gm20460, Zbtb12, Ehmt2, Abhd16a, 2310061I04Rik, Gm16279, Mrps18b, Ppp1r10, H2-M9, Trim26, Polr1has, Polr1h,
Cd2ap, Supt3, Cdc5l, B230354K17Rik, Slc35b2, Mad2l1bp, Zfp318, Mea1, Klhdc3, Cnpy3, Nfya, Unc5cl, Yju2, Gm16712, Mydgf, Dus3l, Mllt1, Gm20703, Gm9320, Dpy30, ENSMUSG00000117518, Eml4, Haao, Rhoq, ENSMUSG00000117361,
Msh2, Ppp1r21, Mettl4, 2700099C18Rik, Gm6225, Zfp438, Epc1, Rmc1, Lims2, Ercc3, Epb41l4a, Gm50265, Fam53c, Kdm3b, Ctnna1, Slc23a1, Pura, Dele1, 1700086O06Rik, ENSMUSG00000085289, ENSMUSG00000046487, Gm49975, Lox, Slc12a2, Rps14,
Pcyox1l, Mbd2, Me2, Cxxc1, Gm50195, Nfatc1, Gm10524, Gm50413, Gm50311, Gm45871, Gm36608, Gstp3, Cdk2ap2, Ppp1ca, Gm50251, Rhod, Rce1, Actn3, ENSMUSG00000117966, Kat5, Scyl1, ENSMUSG00000043488, ENSMUSG00000098986, Pola2, Vps51,
Arl2, ENSMUSG00000079467, Esrra, Otub1, Nxf1, Eef1g, Incenp, ENSMUSG00000118100, Gm50345, Fads3, Tmem216, Tmem138, Cyb561a3, Fam111a, Rfk, Ostf1, ENSMUSG00000118047, Fxn, Rfx3, Uhrf2, Rpl31-ps20, Atad1, Gm47735, Cep55, Rbp4,
Noc3l, Tm9sf3, Mms19, Ubtd1, Ankrd2, Cpn1, Gm50334, Scd1, Ndufb8, Lzts2, Sfxn3, Poll, Armh3, 4930505N22Rik, Nolc1, Gbf1, Fbxl15, Actr1a, Borcs7, Cnnm2, Pdcd11, Atp5mk, Shoc2, Bbip1, Ccdc186,
Vwa2, Atrnl1, Eno4, Pdzd8, Rab11fip2, ENSMUSG00000091378, ENSMUSG00000092655, Zfp950, Cdnf, Msantd7, Hspa14, Nudt5, Cdc123, Fbh1, Ankrd16, Mindy3, Vim, Skida1, Rabl6, Gpsm1, Sec16a, 0610009E02Rik, Surf4, Stkld1, Gm25541,
Gm13421, Tsc1, Ttf1, Rapgef1, Dync2i2, Lrrc8a, ENSMUSG00000100747, Ntmt1, Gpr107, D330023K18Rik, Gm13427, LOC139307843, ENSMUSG00000050592, Gm37169, Dpm2, Eng, Cdk9, Ptgs1, Rc3h2, ENSMUSG00000086603, Stk39, Phospho2, Scrn3, Cirsr, Gm13708,
Mtx2, Ift70a1, Cwc22, Ube2e3, Timm10, Harbi1, 2810002D19Rik, Trim44, Slc1a2, Gm13874, Gm37220, Cd59a, Prrg4, Muc15, Lpcat4, Slc12a6, Mir674, Gm36979, Chst14, Snap23, Sord, Shc4, Eid1, Nop56, Vps16,
Pced1a, Lzts3, Polr3f, Dzank1, Sec23b, Slc24a3, Ralgapa2, Xrn2, 3300002I08Rik, Fam110a, 1700030C14Rik, Mcts2, Id1, Gss, ENSMUSG00000085010, Uqcc1, Nfs1, Romo1, Gm14224, Aar2, Dlgap4, Srsf6, Slpi, Snx21, Zfp335,
Zfp335os, Trp53rkb, Cse1l, Snai1, Gm16796, Rae1, Stx16, Dido1, Gid8, Zgpat, Arfrp1, Dnajc5, Il7, Mrps28, Zbtb10, Fabp5, Gm38335, Impa1, Armc1, Fndc3b, Actl6a, Gm29135, Afg2a, 6430590A07Rik, D3Ertd751e,
Sclt1, 4930577N17Rik, Gm38200, Gm43472, Wwtr1, Gm37488, ENSMUSG00000048916, Gm5847, ENSMUSG00000103620, Kpna4, Golim4, Fgg, Cct3, Tsacc, Ssr2, Ubap2l, Chtop, Prune1, Mindy1, Rprd2, Mtmr11, Gm15444, H2bc21, Notch2, Gm43465,
Atp1a1, ENSMUSG00000088016, ENSMUSG00000105355, I830077J02Rik, Csf1, Gm12523, Wdr47, Rtca, Sass6, Dpyd, Gm43286, Gm43009, Ank2, Egf, Cxxc4, Nfkb1, Gm9408, Mttp, Adh4, Gbp5, Clca2, Prkacb, Gm43618, ENSMUSG00000099114, ENSMUSG00000086233,
Cfap418, ENSMUSG00000106355, Ccne2, Ints8, Triqk, ENSMUSG00000080359, Otud6b, Fbxl4, Pnrc1, Slc35a1, Aptx, Stoml2, Hint2, Nans, Col15a1, Tex10, Zfp189, Mrpl50, Nipsnap3b, Elp1, Abitram, ENSMUSG00000073846, Txn1, Inip, ENSMUSG00000086139,
Gm11216, Ttc39b, Gm27046, Acer2, Hacd4, Gm49891, Mtap, Caap1, Cachd1, Slc35d1, Prkaa2, Ttc22, Cpt2, Cc2d1b, Gm12743, Osbpl9, Rnf11, 9630013D21Rik, Foxd2, Foxd2os, Cyp4a10, Prdx1, Rnf220, Ebna1bp2, Cfap57,
Hivep3, Gm45579, Rragc, Gm12905, Utp11, Gnl2, Zfp362, Tmem234, Eif3i, Kpna6, Pum1, ENSMUSG00000070717, ENSMUSG00000077323, Gm28872, Snhg12, Ptafr, Rpa2, Fam76a, Nr0b2, Cnksr1, Cnr2, ENSMUSG00000059291, ENSMUSG00000094359, Arhgef19, Mtor,
Tardbp, Gm13065, Slc35e2, Mib2, Ssu72, Ttll10, Gm13648, Akap9, Steap1, ENSMUSG00000105987, Abcf2, Rheb, Lmbr1, ENSMUSG00000097561, Nom1, Il6, Tyms, Hadha, Hadhb, Gm9924, Depdc5, Spon2, Rnf4, Ablim2, Tmem128,
Pi4k2b, Anapc4, 5033403H07Rik, C030018K13Rik, Rfc1, Gm42599, Uba6, Gm16579, Gm43055, Ugt2b1, Csn2, Gc, Rassf6, Fam47e, Mrpl1, Bmp2k, Gm9484, Antxr2, ENSMUSG00000089809, Arhgap24, Gbp11, Gtpbp6, Mn1, Ficd, 2210016L21Rik,
Coq5, Bicdl1, Wsb2, Ddx54, Rita1, Rasal1, Gm15749, Gm15842, P2rx7, Vps37b, ENSMUSG00000106261, Pitpnm2, Snrnp35, Atp6v0a2, Dhx37, Gm43752, Slc15a4, Gm43474, Stx2, Cct6a, Nupr2, Bcl7b, Gm42731, Por, Ywhag,
ENSMUSG00000105408, ENSMUSG00000029720, Brat1, ENSMUSG00000097559, Gm43378, Rnf216, BC030343, Kdelr2, Gm20635, Rac1, Trrap, Lnx2, Slc46a3, Ubl3, Uspl1, Mm2pr, Hsph1, Coxfa4, Gm43843, Tspan33, Smo, Gm13860, Nup205, Hipk2, Mkrn1,
Gm10244, Ndufb2, Gm16272, Ssbp1, Epha1, Tpk1, Zfp282, Zfp212, Gimap8, Gm24355, ENSMUSG00000081872, 9130019P16Rik, Lancl2, Vopp1, Tigd2, Spmip9, Fabp1, Rpl19-ps9, Tgoln1, Mrpl19, Tet3, Nat8f2, Tprkb, Gmcl1, Gm44036,
Aak1, 2610306M01Rik, H1f10, ENSMUSG00000106591, Rab7, Kbtbd8, ENSMUSG00000085413, Frmd4b, Rad18, Gm44079, Washc2, 9530062K07Rik, Marchf8, Gm44957, Rassf4, Cxcl12, Csgalnact2, Bms1, Zfp248, Phc1, Tpi1, Cdca3, Usp5, Kcna5, Ferry3,
Itfg2, Magohb, Gm44958, Gm31108, Etnk1, ENSMUSG00000085355, Resf1, Cnot3, Gm15931, Tmem150b, Kmt5c, Zfp524, Gm45841, Gm36371, Clcn4, Mir5620, Zfp446, Zbtb45, Bbc3, Calm3, Hif3a, Apoc2l, Nectin2, Ceacam20, Zfp108,
Kcnn4, Ethe1, Zfp575, Prx, Pld3, Zfp607a, ENSMUSG00000077711, Zfp36, 2200002D01Rik, Spint2, Zfp84, Zfp420, ENSMUSG00000063623, Cox7a1, Sdhaf1, ENSMUSG00000109049, Uba2, Pdcd2l, Nudt19, Zfp619, Ctu1, Gm44646, Atf5, Nup62, Ap2a1,
Cpt1c, Rpl13a, Snrnp70, ENSMUSG00000076036, ENSMUSG00000110350, Emp3, Gm14377, Htatip2, Nipa2, ENSMUSG00000087178, Gm19187, Tm2d3, Klhl25, Gm44851, Zfp592, 2900076A07Rik, Gm44530, Gm22177, Fah, Gm15416, Rps3, Neu3, Gm34821, Ucp3, Gm44545,
Stard10, Stim1, Smpd1, Swap70, Ampd3, Ctr9, Gm45614, Sox6, ENSMUSG00000108359, Arl6ip1, Gm45236, Anks4b, ENSMUSG00000053358, ENSMUSG00000053081, Usp31, Gm23168, Gm45092, Rabep2, Nupr1, ENSMUSG00000082922, Taok2, Zfp764l1, Phkg2, Gm28198, Bcl7c,
Mir762, Kat8, Prss36, Zfp696, Tial1, Gm32816, Fgfr2, Plekha1, ENSMUSG00000086108, Bnip3, Tspan4, Gm28821, Slc67a1, Mir3105, Fcor, Gm39121, Shcbp1, ENSMUSG00000109029, ENSMUSG00000085573, ENSMUSG00000084783, ENSMUSG00000096957, Tubgcp3, 4931415C17Rik, Grtp1, Slc9d1,
Dcun1d2, ENSMUSG00000107742, Grk1, Champ1, Erich1, ENSMUSG00000074461, Gm10060, 2610005L07Rik, Nek3, Smim19, Slc20a2, Ikbkb, Gm26714, Ddhd2, Gm17484, Rnf170, Hook3, Gm45692, Rab11fip1, Gm35520, Micu3, Slc7a2, Pcm1, Asah1, Gm15634,
E030037K01Rik, Fbxo8, Cep44, ENSMUSG00000045746, Palld, Gm16330, Nr2c2ap, Uba52, Ell, Calr3, Smim7, Large1, Gm8077, Noazfp, Pkn1, Mir7069, Gcdh, ENSMUSG00000110386, Mylk3, 1700051O22Rik, ENSMUSG00000046413, Ces1b, Ces1g, Adgrg1, Cnot1,
Got2, Dync1li2, ENSMUSG00000110630, Nae1, Ces2a, B3gnt9, Lrrc36, Thap11, Bcar1, Tmem170, Bco1, Klhl36, A330074K22Rik, Gse1, Gm45743, 2810013P06Rik, Vps9d1, Cog2, Tsnax, Sipa1l2, Gm10719, Gm20416, Sesn3, Mre11a, Ankrd49,
Zfp266, Dnmt1, Keap1, AB124611, Carm1, Swsap1, Dpy19l1, Gm47772, Pate2, Siae, Tbrg1, Hinfp, Hmbs, ENSMUSG00000111088, Cenatac, Ift46, ENSMUSG00000111082, Apoc3, Gm5617, Rbm7, Ncam1, Fdx1, Peak1, Ptpn9, Neil1,
Cox5a, Fam219b, ENSMUSG00000097445, Cyp1a1, Ubl7, Sema7a, Gm49334, ENSMUSG00000111147, ENSMUSG00000084540, Gm48193, Aagab, Iqch, Mtfmt, Oaz2, Csnk1g1, Dapk2, Aph1c, Gm17098, Vps13c, Myo1e, Ccnb2, Sltm, Cd109, ENSMUSG00000111774, Ibtk,
ENSMUSG00000103715, Tpbg, Cep162, Snx14, Zfp949, Gm17944, ENSMUSG00000097777, Tfdp2, Armc8, Gm47427, Trf, Atp2c1, Glyctk, Abhd14a, Rrp9, Tusc2, Sema3f, Traip, Gm20661, Gm37475, Qars1, Prkar2a, Nme6, ENSMUSG00000070282, Lrrfip2,
Pdcd6ip, Tmppe, Cmtm7, Osbpl10, Gm16295, ENSMUSG00000088713, Gm15566, Nktr, ENSMUSG00000092042, Abhd5, Gm47159, Kdm6a, Cfp, Uxt, A230072C01Rik, Steep1, Nkap, ENSMUSG00000080942, Lamp2, ENSMUSG00000080896, Ocrl, Slc6a8, Flna, Tbl1x, Fam90a1b,
Ophn1, Rlim, Magt1, Gla, Hnrnph2, Slc25a53, Rnf128, Rbbp7, Txlng, Rgs20, ENSMUSG00000086195, Tram1, Gm38342, Sdhaf4, ENSMUSG00000102495, Prim2, 1700001G17Rik, ENSMUSG00000101223, Rev1, Rnf149, Il1rl2, Slc9a2, Tgfbrap1, Gm8307, Gm8326,
Gm5975, Ankrd44, Maip1, Tyw5, Sgo2a, Aox3, Orc2, Flacc1, Gm37737, Nop58, ENSMUSG00000098850, Ccnyl1, Gm16076, Erbb4, Ikzf2, Atic, ENSMUSG00000094050, Aamp, Cfap65, A630095N17Rik, Gm28294, Irs1, Mff, ENSMUSG00000097564, Slc19a3,
A630001G21Rik, Cab39, Gpr55, Efhd1os, ENSMUSG00000095942, Ugt1a9, Thap4, Atg4b, Ralb, Gpr39, Gm28857, Mapkapk2, Pm20d1, Elk4, Nuak2, Etnk2, Gm28441, Timm17a, Gm28277, Ascl5, Ddx59, 9230116N13Rik, Gm37799, Gm28556, ENSMUSG00000085361,
Cfhr4, Cfhr2, Uchl5, Ivns1abp, ENSMUSG00000100954, Smg7, Rgs16, Gm29282, Tor3a, Fam20b, Angptl1, Mrps14, Gm22357, Mettl18, Firrm, Mpc2, Mpzl1, Aldh9a1, Dusp12, Gm26620, Apoa2, Pex19, Coq8a, Gm37033, Acbd3,
Gm38293, Vmn1r1, Fbxo28, Capn8, Dusp10, 1700056E22Rik, Bpnt1, Esrrg, Gm28172, Traf5, Gm26879, Gm37334, Gm37027, Iyd, Akap12, Ccdc170, Gm48614, Ust, Stx11, Ltv1, Adgrg6, ENSMUSG00000019865, Gm9535, Pex7, Map3k5,
Bclaf1, ENSMUSG00000069713, Tbpl1, LOC139637970, Ccn2, Rnf146, Gm30698, ENSMUSG00000046463, ENSMUSG00000111055, Amd1, Gm8948, Atg5, Man1a, Gm16998, Msl3l2, Hsf2, 4930467K11Rik, Duxf3, Mcu, ENSMUSG00000071280, Supv3l1, 4930507D05Rik, Kifbp, ENSMUSG00000105203, Herc4,
ENSMUSG00000045391, Ctnna3, Nrbf2, Cabcoco1, Ube2d1, Rpl19-ps2, Bcr, Gstt1, Smarcb1, Slx9, Trpm2, Pfkl, Mir6410, Hacl2, Polr2e, Atp5f1d, Csnk1g2, Sppl2b, Lsm7, Sgta, Thop1, Map2k2, Pias4, Hmg20b, Mfsd12,
Gm40723, Prdm4, Rtcb, Syn3, 1810014B01Rik, Gm16235, Scyl2, 1500026H17Rik, Bltp3b, Elk3, Gm17745, Snrpf, Fgd6, Gm49628, Nr2c1, Ube2n, Gm30262, Rab21, ENSMUSG00000112301, Gm5781, Cpsf6, ENSMUSG00000112402, Rxylt1, Mirlet7i, ENSMUSG00000112237,
Mon2, Gm47972, Mettl1, Eef1akmt3, B4galnt1, F420014N23Rik, ENSMUSG00000098057, Gli1, Rdh1, Rdh16f1, Baz2a, Gm23182, Ankrd52, Nabp2, Myl6, ENSMUSG00000082658, Pes1, Mtmr3, Gm24036, Ugp2, Gm12043, ENSMUSG00000092626, ENSMUSG00000088010, Asb3, Bod1,
Gm12107, Pank3, Mir103-1, Sft2d1rt, Or2v1, Or2v2, Rnf130, Gm12200, Phykpl, Hnrnpab, ENSMUSG00000093006, ENSMUSG00000085718, Slc22a5, Tnip1, ENSMUSG00000081107, Gm12247, Mrpl22, Sh3bp5l, Gm12258, Rnf187, 2310033P09Rik, ENSMUSG00000072898, Nlrp3, Cops3, Med9,
Med9os, Rai1, 4930412M03Rik, Mir6921, Llgl1, Top3a, Smcr8, Dhrs7b, Rangrf, Snord118, Tnfsf13os, Tnfsfm13, Tnfsf12, Kctd11, Bacc1, Spag7, Inca1, Gm12320, Spns2, Camkk1, 4732414G09Rik, Ctns, Shpk, Mnt, Mir6926,
Gm28180, Hic1, Pitpna, Dbil5, Gemin4, Nxn, Timm22, Gm12341, Supt6, Sdf2, Ift20, Tnfaip1, Utp6, Gm48467, Slfn3, Ccl6, Aatf, Chct1, Brip1, Gm11496, ENSMUSG00000085798, Hlf, Ankrd40cl, Gm11522, Phospho1,
Hoxb6, Pip4k2b, Mir8102, Cwc25, Gm11630, Cacnb1, Gm11629, Gm22059, Mlx, G6pc1, Rdm1, ENSMUSG00000065767, Mpp3, Rundc3a, Map3k14, ENSMUSG00000078635, Arf2, Smurf2, ENSMUSG00000099125, Gm11707, Nol11, Gm11656, Cep112, E030025P04Rik, Gna13,
Prkar1a, ENSMUSG00000087259, Slc39a11, Cd300a, Fdxr, Fads6, Kctd2, Atp5pd, Sumo2, Unc13d, Trim47, Prpsap1, Rhbdf2, ENSMUSG00000093083, Gm11724, Syngr2, Gm20708, Gm11748, Endov, A930037H05Rik, Chmp6, Slc38a10, Nploc4, Dtnb, Itsn2,
Ubxn2a, Apob, Hs1bp3, Pum2, Smc6, Gen1, Nol10, ENSMUSG00000114024, Asap2, ENSMUSG00000113669, Gm25913, Sypl1, Immp2l, Gm15901, G2e3, Hectd1, Snx6, Ppp2r3c, ENSMUSG00000112911, Gemin2, Mdga2, Klhdc2, Tmx1, Daam1, Gm39473,
Ppp2r5e, Mthfd1, Gm47525, Plekhg3, Mir5135, Plek2, Tmem229b, 1700052I22Rik, Med6, Ltbp2, Gm46369, Irf2bpl, Tshr, 3300002A11Rik, Foxn3, 1700064M15Rik, Psmc1, Gm40557, Serpina1e, Clmn, ENSMUSG00000113722, Bdkrb1, Ccnk, Setd3, Cyp46a1,
ENSMUSG00000113478, Dync1h1, Kif26a, Cep170b, Brf1, Tex22, Sp4, ENSMUSG00000113259, ENSMUSG00000110055, Klf6, Wdr37, Gm48374, Mtr, Arid4b, Sugct, Cdk13, Trim27, Mir1896, H2ac14-ps, H2bc14, H4c12, H4c4, H2bc6, ENSMUSG00000080741, Aldh5a1,
Cdkal1, Gm47157, Gm47754, Eef1e1, Gm47348, Gm47061, ENSMUSG00000114662, Elovl2, Gm26877, Gm37698, Nol7, Mcur1, Fam8a1, Id4, Ptpdc1, Ogn, Gm25394, Cltb, Txndc15, Lect2, Gkap1, Gm34354, Zfp367, Gm47513, Gm28557,
Rsl1, Zfp874a, Gm38307, Zfp729a, ENSMUSG00000114923, Fastkd3, Mtrr, Lpcat1, Trip13, Brd9, ENSMUSG00000112964, Gm47467, Gm8447, Aggf1, Rps18-ps4, Btf3, Gm9828, Tnpo1, Slc30a5, 3830408C21Rik, Elovl7, Tmem267, 3110070M22Rik, Hmgcs1, Il3ra,
Top2b, Kcnk5, Ppp3cb, 1810062O18Rik, Ndst2, Dusp29, Slmap, Gm48004, Dcp1a, Rft1, Mustn1, Glt8d1, Spcs1, Bap1, Phf7, ENSMUSG00000115275, Fermt2, 4930527F14Rik, Gm41144, Ddhd1, Mir5131, Fbxo34, Osgep, Apex1, Gm49038,
Ang2, Ear-ps4, Tmem253, Chd8, ENSMUSG00000115767, Pabpn1, ENSMUSG00000100162, Psme1, Irf9, Ipo4, Sdr39u1, Zmym2, Phf11d, Cab39l, Setdb2, Ctsb, Hmbox1, Ints9, Gm48433, Elp3, Dpysl2, Gm5464, Ppp2r2a, Ppp3cc, Bmp1,
Gm49165, Gm49164, Gpalpp1, Nufip1, Epsti1, Akap11, 9630013A20Rik, Commd6, ENSMUSG00000088971, Gm34589, Mir5130, Kctd12, Ednrb, 4930432J09Rik, ENSMUSG00000115548, Spry2, Gpc6, Gm49179, Rap2a, ENSMUSG00000085133, Ggact, 4930594M22Rik, Slc1a3, Skp2, Lmbrd2,
4930556M19Rik, Adamts12, Sub1, Ank, ENSMUSG00000115829, Cox6c, Baalc, Angpt1, Emc2, Gm10373, Trps1, Gm19303, Ext1, Dscc1, Mtbp, Mrpl13, Atad2, Gm19510, Lratd2, Cyrib, Phf20l1, Peg13, Chrac1, Ptp4a3, Ly6f,
Zc3h3, Gpaa1, Fbxl6, Slc52a2, Zftraf1, Ppp1r16a, Slc33a2, Zfp647, Micall1, Xpnpep3, St13, Srebf2, Gm19267, Cyp2d9, ENSMUSG00000099086, Gm20324, Gm29019, Arfgap3, Ttll12, Atxn10, Wnt7b, Brd1, Sbf1, Cpne8, Kif21a,
Gxylt1, Pus7l, Irak4, Arid2, Slc38a2, Ccnt1, Fkbp11, Gm49442, Dnajc22, Prpf40b, Letmd1, ENSMUSG00000097827, Tfcp2, AU021063, Igfbp6, Pcbp2, Atp5mc2, Mir688, Mgrn1, Nagpa, Emp2, Clec16a, Gm6305, Rsl1d1, 2610020C07Rik,
A930007A09Rik, Ntan1, ENSMUSG00000099314, Ppm1f, Gm49595, Ypel1, Ppil2, Septin5, Gm49601, Abcc5, Thpo, Mir7680, 1300002E11Rik, Liph, ENSMUSG00000116847, Dnajb11, Tbccd1, Gm26569, ENSMUSG00000087605, ENSMUSG00000116617, Pigz, Gm49731, Pigx, Cep19, Lmln,
ENSMUSG00000116840, Hspbap1, Ndufb4, Tmem39a, Igsf11, Dppa2, Rpl24, Gm28037, Tfg, Filip1l, Ftdc1, Crybg3, Hspa13, ENSMUSG00000102562, E330011O21Rik, Synj1, A930006K02Rik, Gm49626, Chaf1b, Pigp, Ttc3, Ets2, Gm6599, C2cd2, Tulp4,
Dynlt1f, Gpr31a, Prkn, Pacrg, Plg, ENSMUSG00000089525, Fam120b, Chd1, Rgmb, BC002059, Gm6712, Zfp760, Gm53023, ENSMUSG00000085185, Ntn3, Ccnf, Pkd1, Spsb3, Nubp2, Jpt2, Tmem204, 4930541O19Rik, Gm50312, Wdr24, Crebrf

Transcription factor: Nr3c1 (nuclear receptor subfamily 3, group C, member 1)
